# aortic valve disease 3

Organism: Homo sapiens
Source: GenCC gene-disease validity submissions

Genes (1):
- ROBO4 (roundabout guidance receptor 4): limited (autosomal dominant, Labcorp Genetics (formerly Invitae)) PMID:30455415; moderate (autosomal dominant, PanelApp Australia) PMID:30455415 PMID:32748548; strong (autosomal dominant, G2P) PMID:30455415; moderate (autosomal dominant, ClinGen) PMID:18345009 PMID:30455415

Identifier: MONDO:0032783
